bronchitis
Homo sapiens, Harmonizome dataset DISEASES Text-mining Gene-Disease Association Evidence Scores

A bronchial disease that is an inflammation of the bronchial tubes. It is caused by bacteria and viruses. The disease has_symptom cough with mucus, has_symptom shortness of breath, has_symptom low fever and has_symptom chest tightness. (Human Disease Ontology, DOID_6132)

Set type: disease
Association: gene-disease associations from automated text-mining of biomedical literature
Measurement: association by text-mining

Genes (264):
CD79A, ELANE, CRP, CXCL8, ALB, PDZD11, HSF4, MUC5B, MS4A2, SERPINA1, RNASE3, HTRA3, MPO, CD4, SLPI, KSR1, TNF, TAC1, PDE4A, CFTR, LYZ, NPW, ICAM1, TOB1, LTF,
CXCL10, SHF, IL5, NADK, IL1B, ACE, FLNC, MMP12, DNAAF2, CSF2, TACR1, NPS, MYO5C, NEUROD1, VIP, DEFB104B, MARCKS, CAT, CTSG, PSG6, IL6, IL4, OR13H1, EPCAM, EPHX1,
GSTM1, WASHC2C, CDSN, TLR4, ST3GAL4, EHF, CCL3, SLC25A29, PPP3R1, AGAP2, DHRS2, FN1, IMPACT, MUC2, TF, BRI3, PTBP3, MLX, TRIM39, EPX, RALGAPA1, CCL24, CCL2, SOD2, CXCL9,
CALCA, PELI1, SNF8, ACP3, EARS2, ADRB2, DNASE1, TSPO, MME, NHS, VCX, MMP9, TLR2, CP, GRP, SCNN1B, AADACL3, PLAT, F2, RNASE2, VCX2, MEFV, CYP2S1, CCR3, PI15,
CLCN6, MUC7, KLK1, SCGB1A1, HP, VCX3B, HPR, IGHG2, OXR1, IL13, VCX3A, IFNA5, HSP90AB1, HRH1, STYX, ZBTB32, CHRFAM7A, LAP3, TFF3, LCMT2, PPCS, SLC5A5, CLNK, GSTT4, GSTT1,
ARMC10, ETFA, MLKL, CYP2F1, FCGR1BP, SCARF1, FMN1, ARAP2, PRAMEF10, MAD2L2, ALPG, ALPP, TACR2, ALPL, IGHG1, CCL4, CHIC2, VIPR1, SFTPB, NFKBIA, PER1, GGA1, NUP62, MYD88, TGFB1,
RARRES1, LAG3, HBA2, STAT1, GGT1, STT3A, MPLKIP, EGFR, COPB1, BLOC1S4, ATP12A, ATP4A, PRTN3, TARS1, CLCA1, MMP1, TLE4, DACT3, MCM8, CLPB, GGA3, CD1C, DCLK3, BCHE, DNAH11,
DUOXA2, GET4, MOCS2, BBS9, CLPP, ITGAM, C11orf40, CD19, MARK1, OR4F29, TTR, TIMP1, ADAM2, SHKBP1, ST3GAL3, GC, PPIG, VIPR2, RNF19B, CYP26B1, OR10K1, BANF1, ICAM3, STPG1, ITGAL,
SERPINE2, KLKB1, POU2F1, BHLHE22, CXCR2, CTSB, C3, SPATA21, GSTP1, ESD, GAN, HSPA4, IL5RA, CYP2E1, SERPINC1, SCGB3A2, CD248, IGLV2-14, CLEC4M, AHR, FXYD5, IRF1, RER1, IL17F, ANO1,
TRPC7, PLAGL2, NOS2, FTL, FTH1, NCBP1, PLEKHN1, SCNN1D, CPM, ACE2, IFNL2, PNOC, SLC25A3, EPRS1, FOXJ1, TFF1, PRSS21, TLR3, BIN3, PGM1, IFITM3, TENT4A, CXCL2, BMP8B, MBL2,
PLA2G2D, EVC2, LACTB, SLC6A6, CCDC27, DNAJC5, CSN1S1, AVP, CASP3, CYLD, SERPINB1, GUSB, CMA1, SELE
